# gga-miR-2128

Organism: Gallus gallus
Source: miRDB v6.0
Method: targets predicted by MirTarget, scored from 50 to 100; a score above 80 is most likely real

Predicted targets, score 80 to 90 (107):
ABCA5, ABHD18, ADAM22, ADARB2, AMMECR1L, AP1S2, AP2B1, ARFGEF1, ATE1, ATP13A3, BRPF3, CASP2, CCBE1, CCDC174, CCNY, CHGB, CIB2, CLCN3, CNTNAP4, CPNE1, CREB5, CUL4B, DHRS13, E2F5, EIF4G1,
ENTPD3, ENTPD8L1, FAM149A, FAM149B1, FKTN, GABRA3, GNAT2, GNE, GOPC, GUCA2B, HTT, KCNS2, KCTD15, KCTD5, KLHL9, KRAS, LDHA, LOC107054332, LOC420770, LPAR4, LPP, MAPK15, MARK3, MCRIP1, MOB3A,
NAA16, NAT8L, NDUFB8, NELL2, NEXMIF, NOTCH2, NPAS2, NPR3, NRN1, NSUN3, NT5DC3, OC90, OGFRL1, OTOA, PAG1, PARP11, PCNX2, PLCD1, PLEKHD1, PLEKHH1, POU2F1, PPL, PPM1K, PRKG1, PROZ,
PTER, PXDC1, RAB21, RCBTB2, RFLNA, ROR1, RORA, SLC38A6, SMIM15, SMU1, SNX19, ST18, STRN, SV2C, TASP1, TCEB1, TERF1, TGS1, TMEM139, TMEM144, TNPO1, TOX, TRIM67, TRIM78, UBASH3B,
UBP1, UHRF1BP1, USP45, VPS13C, WBP4, WDR33, ZDHHC2

Predicted targets, score 90 to 100 (38):
- ABHD17B (abhydrolase domain containing 17B)
- ADRA1A (adrenoceptor alpha 1A)
- ARHGAP6 (Rho GTPase activating protein 6)
- CCDC32 (coiled-coil domain containing 32)
- CENPE (centromere protein E)
- CGTL (cystine/glutamate transporter-like)
- CIT (citron rho-interacting serine/threonine kinase)
- CMTR1 (cap methyltransferase 1)
- COL6A3 (collagen type VI alpha 3 chain)
- DIAPH2 (diaphanous related formin 2)
- ELFN1 (extracellular leucine rich repeat and fibronectin type III domain containing 1)
- EPB41L4B (erythrocyte membrane protein band 4.1 like 4B)
- EPHB2 (EPH receptor B2)
- FAM179B (family with sequence similarity 179 member B)
- FNDC3B (fibronectin type III domain containing 3B)
- GRID2 (glutamate ionotropic receptor delta type subunit 2)
- GUCD1 (guanylyl cyclase domain containing 1)
- GUCY1A2 (guanylate cyclase 1 soluble subunit alpha 2)
- HIPK3 (homeodomain interacting protein kinase 3)
- HS3ST1 (heparan sulfate-glucosamine 3-sulfotransferase 1)
- IMPG2 (interphotoreceptor matrix proteoglycan 2)
- KCTD9 (potassium channel tetramerization domain containing 9)
- LEF1 (lymphoid enhancer binding factor 1)
- MAML3 (mastermind like transcriptional coactivator 3)
- MTF2 (metal response element binding transcription factor 2)
- MYCBPAP (MYCBP associated protein)
- NCOA2 (nuclear receptor coactivator 2)
- NEURL1 (neuralized E3 ubiquitin protein ligase 1)
- PEX14 (peroxisomal biogenesis factor 14)
- PPM1L (protein phosphatase, Mg2+/Mn2+ dependent 1L)
- PPP2R2C (protein phosphatase 2 regulatory subunit Bgamma)
- PTPN3 (protein tyrosine phosphatase, non-receptor type 3)
- RAB43 (RAB43, member RAS oncogene family)
- RNF152 (ring finger protein 152)
- TXNDC11 (thioredoxin domain containing 11)
- VCF1 (VCP nuclear cofactor family member 1)
- ZDHHC15 (zinc finger DHHC-type containing 15)
- ZDHHC17 (zinc finger DHHC-type containing 17)

Transcript models since retired from RefSeq, score 80 or more (81):
- XM_004936179
- XM_004937339
- XM_004937860
- XM_004937861
- XM_004937871
- XM_004938532
- XM_004939433
- XM_004943327
- XM_004943723
- XM_004945280
- XM_004945282
- XM_004945303
- XM_004949600
- XM_015276135
- XM_015276136
- XM_015276137
- XM_015276421
- XM_015276428
- XM_015276690
- XM_015276750
- XM_015276761
- XM_015278008
- XM_015278219
- XM_015278708
- XM_015278959
- XM_015278981
- XM_015279886
- XM_015280420
- XM_015280708
- XM_015281255
- XM_015281665
- XM_015281775
- XM_015282141
- XM_015282897
- XM_015283503
- XM_015285569
- XM_015285826
- XM_015285827
- XM_015287398
- XM_015287482
- XM_015287496
- XM_015287500
- XM_015287588
- XM_015288648
- XM_015288892
- XM_015289064
- XM_015289410
- XM_015290941
- XM_015290942
- XM_015291435
- XM_015291436
- XM_015291438
- XM_015291439
- XM_015291440
- XM_015291594
- XM_015291661
- XM_015292470
- XM_015292491
- XM_015294559
- XM_015294560
- XM_015294561
- XM_015295295
- XM_015295296
- XM_015295372
- XM_015295489
- XM_015295490
- XM_015295498
- XM_015295502
- XM_015295503
- XM_015295504
- XM_015296411
- XM_015297840
- XM_015299096
- XM_015299519
- XM_015300078
- XM_015300792
- XM_416715
- XM_419550
- XM_421038
- XM_421181
- XM_429808
